Gene set: cxcl14
Organism: Homo sapiens
Source: Harmonizome dataset GeneRIF Biological Term Annotations
Set type: biological term
Association: gene-biological term associations from literature-supported statements describing functions of genes
Measurement: association by literature curation
chemokine (C-X-C motif) ligand 14. This antimicrobial gene belongs to the cytokine gene family which encode secreted proteins involved in immunoregulatory and inflammatory processes. The protein encoded by this gene is structurally related to the CXC (Cys-X-Cys) subfamily of cytokines. Members of this subfamily are characterized by two cysteines separated by a single amino acid. This cytokine displays chemotactic activity for monocytes but not for lymphocytes, dendritic cells, neutrophils or macrophages. It has been implicated that this cytokine is involved in the homeostasis of monocyte-derived macrophages rather than in inflammation. [provided by RefSeq, Sep 2014] (NCBI Entrez Gene Database, 9547)

Genes (9):
RHOBTB2, BRAF, CEACAM1, CST6, CXCL12, CXCL14, DHRS3, CXCR4, SPP1
